Organism: Homo sapiens
Source: Enrichr library BioPlex 2017
Set type: proteins that physically interact with the named protein or belong to its complex
Resource: http://bioplex.hms.harvard.edu/

Genes (12):
DGCR8, H1-6, HDGFL2, NOL12, PDLIM7, PPAN, PUM3, RPL10A, RPL14, RPL28, SENP5, ZKSCAN1

Set: ZCCHC7
